endothelial tip cell fate specification
Bos taurus, Gene Ontology annotations

The process involved in the specification of identity of an endothelial tip cell. Once specification has taken place, a cell will be committed to differentiate down a specific pathway if left in its normal environment. An endothelial tip cell is a specialized endothelial cell localized to the leading edge of an angiogenic sprout that senses extracellular signals and guides the directed growth of blood vessels.

Identifier: GO:0097102
Synonyms: angiogenic tip cell fate specification
Parent terms: is a blood vessel endothelial cell fate specification; part of sprouting angiogenesis
Aspect: biological process
Evidence codes: IEA electronic annotation

Genes annotated directly (1):
- DLL1 (delta like canonical Notch ligand 1): involved in, IEA
